Organism: Drosophila melanogaster
Source: FlyEnrichr library GO Biological Process 2018
Set type: genes annotated to a Gene Ontology biological process

Genes (9):
- brat (brain tumor)
- cas (castor)
- grh (grainy head)
- hb (hunchback)
- Kr (Kruppel)
- mid (midline)
- mira (miranda)
- nub (nubbin)
- pros (prospero)

Gene list: ganglion mother cell fate determination (GO:0007402)
